Relations of Homo sapiens STOM in curated interaction databases, through Pathway Commons

STOM interacts with ABCD3 (IntAct/BioGRID) [PMID 27173435]; ACTB (BioGRID) [PMID 26496610]; ACTG1 (BioGRID) [PMID 35271311]; ADRB2 (BioGRID) [PMID 23798571]; AGPAT1 (BioGRID) [PMID 33961781]; AGR2 (BioGRID) [PMID 30575818]; AIG1 (IntAct/BioGRID) [PMID 32296183]; ALDOA (IntAct) [PMID 23219802]; ALPP (HPRD) [PMID 17000644]; ANKRD13A (IntAct/BioGRID) [PMID 27173435]; ANLN (BioGRID) [PMID 31586073]; APOA2 (IntAct/BioGRID) [PMID 32296183]; AQP1 (IntAct) [PMID 23219802]; ARF4 (BioGRID) [PMID 35844135]; ARF6 (BioGRID) [PMID 34079125, 35844135]; ARHGAP18 (BioGRID) [PMID 35271311]; ARHGAP36 (IntAct/BioGRID) [PMID 28514442, 32203420, 33961781]; ARHGDIA (IntAct/BioGRID) [PMID 27173435]; ARL1 (BioGRID) [PMID 35844135]; ARL13B (BioGRID) [PMID 35844135]; ARL14 (BioGRID) [PMID 35844135]; ARL5A (BioGRID) [PMID 35844135]; ASIC1 (BioGRID/HPRD) [PMID 15471860]; ASIC2 (BioGRID/HPRD) [PMID 15471860]; ASIC3 (BioGRID) [PMID 15471860].
STOM interacts with ATIC (IntAct/BioGRID) [PMID 17353931]; ATP1B3 (IntAct/BioGRID) [PMID 32296183]; ATP2A1 (BioGRID) [PMID 34079125]; ATP2B4 (IntAct) [PMID 23219802]; ATP5PB (BioGRID) [PMID 31536960]; ATP5PD (IntAct/BioGRID) [PMID 27173435, 31536960]; ATP5PO (IntAct/BioGRID) [PMID 27173435, 31536960]; ATP6V0B (IntAct/BioGRID) [PMID 32296183]; ATP6V0C (IntAct/BioGRID) [PMID 32296183]; ATP6V1A (IntAct/BioGRID) [PMID 21674799, 26344197]; ATP6V1B1 (BioGRID) [PMID 21674799]; ATXN10 (IntAct/BioGRID) [PMID 27173435]; B3GALT5 (HPRD) [PMID 17000644]; B3GAT1 (BioGRID) [PMID 34079125]; BCAM (IntAct) [PMID 23219802]; BCAP31 (BioGRID) [PMID 31536960]; BCL2L2 (IntAct/BioGRID) [PMID 32296183]; BCL2L2-PABPN1 (IntAct/BioGRID) [PMID 32296183]; BEND3 (HPRD) [PMID 17000644]; BNIP1 (IntAct/BioGRID) [PMID 32296183]; BZW1 (IntAct/BioGRID) [PMID 27173435]; C2 (IntAct/BioGRID) [PMID 32296183]; C3orf52 (IntAct/BioGRID) [PMID 32296183]; CALCOCO2 (BioGRID) [PMID 33545068]; CALM1 (BioGRID) [PMID 27173435].
STOM interacts with CALM2 (IntAct/BioGRID) [PMID 27173435]; CALM3 (BioGRID) [PMID 27173435]; CAND2 (IntAct/BioGRID) [PMID 27173435]; CAV1 (BioGRID) [PMID 34079125]; CBL (BioGRID) [PMID 36470425]; CBX1 (IntAct/BioGRID) [PMID 20360068]; CCNB1 (BioGRID) [PMID 35271311]; CCNF (BioGRID) [PMID 36114006]; CCT3 (BioGRID) [PMID 26344197]; CCT8 (BioGRID) [PMID 26344197]; CD47 (IntAct) [PMID 23219802]; CD81 (IntAct) [PMID 32900848]; CD9 (IntAct) [PMID 26686862]; CDC42 (BioGRID) [PMID 31871319]; CFHR5 (IntAct/BioGRID) [PMID 32296183]; CFTR (IntAct) [PMID 36012204]; CGAS (BioGRID) [PMID 30471916]; CHD8 (HPRD) [PMID 17000644]; CHMP4B (BioGRID) [PMID 31586073]; CHST1 (IntAct/BioGRID) [PMID 32296183]; CIP2A (IntAct/BioGRID) [PMID 27173435]; CLDN19 (IntAct/BioGRID) [PMID 32296183]; CLRN2 (IntAct/BioGRID) [PMID 32296183]; CLTC (BioGRID) [PMID 26496610]; CMTM5 (IntAct/BioGRID) [PMID 32296183].
STOM interacts with CNIH3 (IntAct/BioGRID) [PMID 32296183]; COPS5 (BioGRID) [PMID 31950832]; COX6C (BioGRID) [PMID 31536960]; CSE1L (IntAct/BioGRID) [PMID 27173435]; CTXN3 (IntAct/BioGRID) [PMID 32296183]; CUL2 (IntAct/BioGRID) [PMID 17353931]; CYB5B (IntAct/BioGRID) [PMID 32296183]; CYB5R3 (IntAct/BioGRID) [PMID 32296183, 33961781]; DAGLA (IntAct/BioGRID) [PMID 32296183]; DBN1 (BioGRID) [PMID 26496610]; DHX30 (HPRD) [PMID 17000644]; DNAAF1 (IntAct/BioGRID) [PMID 27173435]; DNAAF5 (IntAct/BioGRID) [PMID 27173435]; DNAJC1 (BioGRID) [PMID 33957083]; DVL3 (IntAct/BioGRID) [PMID 25416956]; EBAG9 (BioGRID) [PMID 34079125]; EBP (IntAct/BioGRID) [PMID 27173435]; EGFR (BioGRID) [PMID 24797263]; EI24 (IntAct/BioGRID) [PMID 27173435]; ELOVL3 (BioGRID) [PMID 33961781]; EMC1 (BioGRID) [PMID 27342126]; EMP1 (IntAct/BioGRID) [PMID 32296183]; ENDOD1 (IntAct/BioGRID) [PMID 27173435]; EP300 (BioGRID) [PMID 30110629]; EPB42 (IntAct) [PMID 23219802].
STOM interacts with EPRS1 (BioGRID) [PMID 26344197]; ERG28 (IntAct/BioGRID) [PMID 32296183]; ERGIC2 (BioGRID) [PMID 34079125]; ERGIC3 (IntAct/BioGRID) [PMID 26186194, 28514442]; ERLIN1 (IntAct/BioGRID) [PMID 27173435]; ERLIN2 (IntAct/BioGRID) [PMID 27173435]; ESR1 (IntAct/BioGRID) [PMID 26487511, 31527615]; ESR2 (BioGRID) [PMID 29509190]; F2RL1 (BioGRID) [PMID 33961781]; FAF2 (IntAct/BioGRID) [PMID 26186194, 28514442, 33961781]; FANCD2 (BioGRID) [PMID 31180492]; FAP (BioGRID) [PMID 26209915]; FAXDC2 (IntAct/BioGRID) [PMID 32296183]; FBP1 (BioGRID) [PMID 32041737]; FBXO6 (BioGRID) [PMID 22268729]; FGFR1OP2 (BioGRID) [PMID 26496610]; FHIP1B (IntAct) [PMID 34882091]; FHIP2A (IntAct) [PMID 34882091]; FKBP9 (BioGRID) [PMID 31536960]; FLOT1 (IntAct) [PMID 23219802]; FLOT2 (IntAct) [PMID 23219802]; FMNL1 (BioGRID) [PMID 23182705]; FN1 (IntAct/BioGRID) [PMID 19738201]; FOXA1 (IntAct/BioGRID) [PMID 34591612]; FOXA3 (IntAct/BioGRID) [PMID 25609649].
STOM interacts with FOXL1 (IntAct/BioGRID) [PMID 25609649]; FPR2 (BioGRID) [PMID 33961781]; FUNDC2 (IntAct/BioGRID) [PMID 32296183]; GAPDH (IntAct) [PMID 23219802]; GCN1 (IntAct/BioGRID) [PMID 27173435]; GIMAP1 (IntAct/BioGRID) [PMID 32296183]; GIMAP2 (IntAct/BioGRID) [PMID 26186194, 28514442, 33961781]; GIMAP5 (IntAct/BioGRID) [PMID 32296183]; GJA1 (BioGRID) [PMID 34079125]; GJD3 (BioGRID) [PMID 34079125]; GOLT1B (BioGRID) [PMID 26496610]; GPAA1 (IntAct/BioGRID) [PMID 27173435]; GPM6B (BioGRID) [PMID 33961781]; GPR25 (IntAct/BioGRID) [PMID 32296183]; GPR37L1 (IntAct/BioGRID) [PMID 32296183]; GPR45 (BioGRID) [PMID 33961781]; GRM2 (IntAct/BioGRID) [PMID 32296183]; GYPA (IntAct) [PMID 23219802]; H2BC21 (HPRD) [PMID 17000644]; H4C1 (BioGRID) [PMID 30804502]; H4C11 (BioGRID) [PMID 30804502]; H4C12 (BioGRID) [PMID 30804502]; H4C13 (BioGRID) [PMID 30804502]; H4C14 (BioGRID) [PMID 30804502]; H4C15 (BioGRID) [PMID 30804502].
STOM interacts with H4C16 (BioGRID) [PMID 30804502]; H4C2 (BioGRID) [PMID 30804502]; H4C3 (BioGRID) [PMID 30804502]; H4C4 (BioGRID) [PMID 30804502]; H4C5 (BioGRID) [PMID 30804502]; H4C6 (BioGRID) [PMID 30804502]; H4C8 (BioGRID) [PMID 30804502]; H4C9 (BioGRID) [PMID 30804502]; HDAC6 (BioGRID) [PMID 35676659]; HDLBP (BioGRID) [PMID 36244648]; HEATR1 (IntAct/BioGRID) [PMID 27173435]; HM13 (IntAct/BioGRID) [PMID 27173435]; HMOX2 (IntAct/BioGRID) [PMID 32296183]; HNF4A (BIND) [PMID 14988562]; HNRNPM (BioGRID) [PMID 22939629]; HSD3B7 (BioGRID) [PMID 34079125]; ICAM4 (IntAct) [PMID 23219802]; ILF3 (BioGRID) [PMID 22939629]; IPO11 (IntAct/BioGRID) [PMID 27173435]; IPO13 (IntAct/BioGRID) [PMID 27173435]; IPO4 (IntAct/BioGRID) [PMID 27173435]; IPO8 (IntAct/BioGRID) [PMID 27173435]; IPO9 (IntAct/BioGRID) [PMID 27173435]; ITGA4 (BioGRID) [PMID 22623428]; KCNK1 (IntAct/BioGRID) [PMID 32296183].
STOM interacts with KEL (IntAct) [PMID 23219802]; KIF20A (BioGRID) [PMID 31586073]; KLK10 (BioGRID) [PMID 33961781]; KPNB1 (IntAct/BioGRID) [PMID 27173435]; KRAS (IntAct/BioGRID) [PMID 30194290, 30639242]; KTN1 (IntAct/BioGRID) [PMID 32296183]; LAMP1 (BioGRID) [PMID 34079125]; LAMP2 (BioGRID) [PMID 34079125]; LAMTOR1 (BioGRID) [PMID 34079125]; LANCL1 (HPRD) [PMID 9512664]; LGALS1 (BioGRID) [PMID 33961781]; LHFPL4 (BioGRID) [PMID 33961781]; LIMA1 (BioGRID) [PMID 26496610]; LMBR1L (BioGRID) [PMID 31073040]; LNPEP (IntAct/BioGRID) [PMID 32296183]; LPAR1 (BioGRID) [PMID 33961781]; MAPT (IntAct) [PMID 26402096]; MAX (BIND) [PMID 12808131]; MBOAT7 (IntAct/BioGRID) [PMID 27173435]; MGLL (IntAct/BioGRID) [PMID 32296183]; MMGT1 (BioGRID) [PMID 27342126]; MMP14 (IntAct/BioGRID) [PMID 32296183]; MON2 (IntAct/BioGRID) [PMID 27173435]; MS4A12 (BioGRID) [PMID 33961781]; MT-CO2 (IntAct/BioGRID) [PMID 27173435].
STOM interacts with MTCH2 (BioGRID) [PMID 31536960]; MYC (BIND) [PMID 12808131]; MYH9 (BioGRID) [PMID 26496610]; MYO19 (BioGRID) [PMID 26496610]; NDUFB9 (BioGRID) [PMID 31536960]; NDUFS1 (IntAct/BioGRID) [PMID 27173435]; NKG7 (IntAct/BioGRID) [PMID 32296183]; NPC1 (BioGRID) [PMID 33144569]; NR2C2 (BioGRID) [PMID 30463901]; NRAS (IntAct/BioGRID) [PMID 30194290]; NUP205 (IntAct/BioGRID) [PMID 27173435]; NUP35 (BioGRID) [PMID 32344865]; ORMDL1 (IntAct/BioGRID) [PMID 32296183]; PCDH7 (BioGRID) [PMID 36762613]; PEDS1 (BioGRID) [PMID 32296183]; PEDS1-UBE2V1 (BioGRID) [PMID 32296183]; PEMT (IntAct/BioGRID) [PMID 32296183]; PGA4 (IntAct/BioGRID) [PMID 32296183]; PHB1 (IntAct/BioGRID) [PMID 27173435]; PHB2 (IntAct/BioGRID) [PMID 27173435]; PIGH (BioGRID) [PMID 33961781]; PIGM (BioGRID) [PMID 33961781]; PIGT (IntAct/BioGRID) [PMID 27173435]; PIGU (IntAct/BioGRID) [PMID 27173435]; PLEKHA4 (BioGRID) [PMID 31091453].
STOM interacts with PMP22 (IntAct/BioGRID) [PMID 32296183]; PNKD (BioGRID) [PMID 26186194]; PON2 (BioGRID) [PMID 22939629]; PRKN (BioGRID) [PMID 35256949]; PRNP (BioGRID) [PMID 36543142]; PTCH1 (IntAct/BioGRID) [PMID 32296183]; PTDSS1 (IntAct/BioGRID) [PMID 27173435]; PTDSS2 (IntAct/BioGRID) [PMID 27173435]; PTPN1 (BioGRID) [PMID 26496610]; PUF60 (IntAct/BioGRID) [PMID 17353931]; RAB2A (BioGRID) [PMID 26496610]; RAB7A (BioGRID) [PMID 26496610, 34432599]; RAB8A (IntAct/BioGRID) [PMID 27173435]; RABL3 (IntAct/BioGRID) [PMID 27173435]; RAC1 (IntAct/BioGRID) [PMID 27173435, 31871319]; RAC2 (BioGRID) [PMID 31871319]; RAC3 (BioGRID) [PMID 31871319]; RAF1 (BioGRID) [PMID 36244648]; RANGAP1 (HPRD) [PMID 17000644]; RAPGEF2 (BioGRID) [PMID 25332235]; RFT1 (IntAct/BioGRID) [PMID 27173435]; RHBDD1 (BioGRID) [PMID 33961781]; RHOA (BioGRID) [PMID 31871319]; RHOB (BioGRID) [PMID 31871319, 34079125]; RHOC (BioGRID) [PMID 31871319].
STOM interacts with RHOD (BioGRID) [PMID 31871319]; RHOF (BioGRID) [PMID 31871319]; RHOG (BioGRID) [PMID 31871319]; RHOH (BioGRID) [PMID 31871319]; RHOJ (BioGRID) [PMID 31871319]; RHOQ (BioGRID) [PMID 31871319]; RHOU (BioGRID) [PMID 31871319]; RHOV (BioGRID) [PMID 31871319]; RND2 (BioGRID) [PMID 31871319]; RNF26 (BioGRID) [PMID 26186194]; RNF4 (BioGRID) [PMID 29180619]; RNF43 (BioGRID) [PMID 34702444]; RPL13A (BioGRID) [PMID 21988832]; RPRM (IntAct/BioGRID) [PMID 32296183]; RSPH9 (BioGRID) [PMID 33961781]; RTP2 (IntAct/BioGRID) [PMID 32296183]; RUVBL1 (BioGRID) [PMID 10524211]; RUVBL2 (BioGRID) [PMID 10524211]; SAAL1 (IntAct/BioGRID) [PMID 27173435]; SAR1A (BioGRID) [PMID 35844135]; SAR1B (BioGRID) [PMID 35844135]; SARAF (BioGRID) [PMID 33961781]; SBDS (BioGRID) [PMID 22939629]; SCD (IntAct/BioGRID) [PMID 32296183]; SCO2 (BioGRID) [PMID 22939629].
STOM interacts with SELENOK (IntAct/BioGRID) [PMID 32296183]; SERINC2 (IntAct/BioGRID) [PMID 26186194, 28514442, 33961781]; SERP2 (IntAct/BioGRID) [PMID 32296183]; SF1 (BioGRID) [PMID 22939629]; SF3B3 (BioGRID) [PMID 22939629]; SF3B4 (BioGRID) [PMID 22939629]; SFT2D1 (IntAct/BioGRID) [PMID 32296183]; SFT2D2 (IntAct/BioGRID) [PMID 32296183]; SFXN1 (IntAct/BioGRID) [PMID 32296183]; SFXN3 (BioGRID) [PMID 22939629]; SFXN5 (IntAct/BioGRID) [PMID 32296183]; SIGMAR1 (IntAct/BioGRID) [PMID 27173435]; SLC14A1 (IntAct/BioGRID) [PMID 23219802, 33961781]; SLC25A24 (BioGRID) [PMID 31536960]; SLC25A51 (BioGRID) [PMID 32877691]; SLC29A1 (IntAct) [PMID 23219802]; SLC2A1 (BIND/IntAct/BioGRID/HPRD) [PMID 10562431, 23219802]; SLC35B2 (BioGRID) [PMID 35271311]; SLC35B4 (IntAct/BioGRID) [PMID 32296183]; SLC40A1 (IntAct) [PMID 23219802]; SLC4A1 (IntAct) [PMID 23219802]; SMCO4 (IntAct/BioGRID) [PMID 32296183]; SMPD3 (IntAct/BioGRID) [PMID 28514442, 33961781]; SNRPA1 (BioGRID) [PMID 22939629]; SNRPC (BioGRID) [PMID 22939629].
STOM interacts with SNX27 (BioGRID) [PMID 34315543]; SOAT1 (IntAct/BioGRID) [PMID 27173435]; SOX2 (BioGRID) [PMID 34732716]; SPRED2 (IntAct/BioGRID) [PMID 28514442]; SPTA1 (IntAct) [PMID 23219802]; SPTB (IntAct) [PMID 23219802]; SSMEM1 (IntAct/BioGRID) [PMID 28514442]; STARD3NL (IntAct/BioGRID) [PMID 27173435]; STOML1 (IntAct) [PMID 19696025]; STOML2 (IntAct/BioGRID) [PMID 27173435]; STX6 (IntAct/BioGRID) [PMID 32296183]; SUGP1 (BioGRID) [PMID 22939629]; SUMO1 (IntAct/HPRD) [PMID 17000644]; SUMO2 (HPRD) [PMID 17000644]; SUMO3 (IntAct) [PMID 17000644]; SURF4 (IntAct/BioGRID) [PMID 27173435]; SVIL (BioGRID) [PMID 12202484]; TAF1 (BIND) [PMID 12808131]; TECR (IntAct/BioGRID) [PMID 32296183]; TGOLN2 (BioGRID) [PMID 35696571]; THSD7B (IntAct/BioGRID) [PMID 32296183]; TIMM17A (HPRD) [PMID 17000644]; TIPARP (BioGRID) [PMID 35439318]; TM9SF3 (IntAct/BioGRID) [PMID 27173435]; TMEM106A (BioGRID) [PMID 33961781].
STOM interacts with TMEM106B (BioGRID) [PMID 33545068]; TMEM109 (IntAct/BioGRID) [PMID 32296183]; TMEM120B (IntAct/BioGRID) [PMID 32296183]; TMEM140 (IntAct/BioGRID) [PMID 32296183]; TMEM14B (IntAct/BioGRID) [PMID 32296183]; TMEM161A (IntAct/BioGRID) [PMID 27173435]; TMEM17 (IntAct/BioGRID) [PMID 26638075]; TMEM185A (BioGRID) [PMID 33961781]; TMEM192 (BioGRID) [PMID 33545068]; TMEM203 (IntAct/BioGRID) [PMID 32296183]; TMEM208 (IntAct/BioGRID) [PMID 32296183]; TMEM254 (IntAct/BioGRID) [PMID 32296183]; TMEM60 (IntAct/BioGRID) [PMID 32296183]; TMEM86B (IntAct/BioGRID) [PMID 32296183]; TMEM98 (IntAct/BioGRID) [PMID 32296183]; TMPO (IntAct/BioGRID) [PMID 26496610, 32296183]; TMT1A (BioGRID) [PMID 34079125]; TNF (IntAct/BioGRID) [PMID 32296183]; TNFRSF10C (IntAct/BioGRID) [PMID 32296183]; TNPO1 (IntAct/BioGRID) [PMID 27173435]; TNPO3 (IntAct/BioGRID) [PMID 27173435]; TOLLIP (BioGRID) [PMID 33545068]; TOMM22 (IntAct/BioGRID) [PMID 27173435]; TRIM16 (HPRD) [PMID 15471860]; TRIM26 (BioGRID) [PMID 33869196].
STOM interacts with TRIM67 (BioGRID) [PMID 36215168]; TRIP6 (IntAct/BioGRID) [PMID 17353931]; TSPAN15 (IntAct) [PMID 26686862]; TSPAN5 (IntAct) [PMID 26686862]; TSPO2 (IntAct/BioGRID) [PMID 32296183]; TTI1 (IntAct/BioGRID) [PMID 27173435]; UBC (BioGRID) [PMID 16196087]; UBE2V1 (BioGRID) [PMID 32296183]; UFL1 (BioGRID) [PMID 32807901]; UQCRC1 (IntAct/BioGRID) [PMID 27173435]; UQCRC2 (IntAct/BioGRID) [PMID 27173435]; VAMP4 (IntAct/BioGRID) [PMID 32296183]; VAPA (BioGRID) [PMID 26496610]; VAPB (BioGRID) [PMID 31536960]; VCAM1 (IntAct/BioGRID) [PMID 19738201, 22623428]; VDAC1 (IntAct/BioGRID) [PMID 27173435]; VDAC3 (IntAct/BioGRID) [PMID 27173435]; VIPR2 (BioGRID) [PMID 33961781]; WDR5 (BioGRID) [PMID 33022573]; WFDC2 (IntAct/BioGRID) [PMID 32296183]; XPO1 (BioGRID) [PMID 26344197]; XPO5 (IntAct/BioGRID) [PMID 27173435]; YES1 (BioGRID) [PMID 33961781]; YIPF3 (BioGRID) [PMID 33961781]; YIPF6 (IntAct/BioGRID) [PMID 32296183].
STOM interacts with ZCCHC9 (BioGRID) [PMID 33961781]; ZDHHC5 (IntAct) [PMID 31402609]; ZFPL1 (BioGRID) [PMID 34079125]; ZNF585A (BioGRID) [PMID 26496610]; ZRANB1 (BioGRID) [PMID 35944360]; ZW10 (IntAct/BioGRID) [PMID 27173435].